sensitive to DNA damaging agents
Schizosaccharomyces pombe, PomBase single-locus phenotype annotations

A phenotype observed in the vegetative growth phase of the life cycle in which cells show increased sensitivity to a genotoxin, any chemical compound that can act to induce direct or indirect DNA damage. Cells stop growing (and may die) at a concentration of a DNA damaging agent that allows wild type cells to grow.

Identifier: FYPO:0000266
Synonyms: hypersensitive to DNA damaging agents; sensitive to DNA damaging agents during vegetative growth
Parent terms: is a increased sensitivity to chemical during vegetative growth
Child terms with annotated genes: sensitive to camptothecin (308); sensitive to hydrogen peroxide (789); sensitive to hydroxyurea (1260); sensitive to methyl methanesulfonate (1111); sensitive to caffeine during vegetative growth (779); sensitive to cisplatin (119); sensitive to actinomycin D (4); sensitive to ethyl methanesulfonate (37); sensitive to phleomycin (23); sensitive to oxaliplatin (16); sensitive to sodium fluoride (1); sensitive to acetaldehyde (6)
Further genes annotated only to more specific terms: 1989

Genes whose perturbation gives this phenotype (9):
- hht3 (histone H3 h3.3): hht3-K56R (amino_acid_mutation, Not assayed or wild type, cell growth assay) PMID:17369611
- hht1 (histone H3 h3.1): hht1-K56R (amino_acid_mutation, Not assayed or wild type, cell growth assay) PMID:17369611
- stn1 (telomere cap complex subunit Stn1): stn1-226 (amino_acid_mutation, Not assayed or wild type, cell growth assay) PMID:29774234
- bir1 (survivin Bir1): bir1-46 (amino_acid_mutation, Not assayed or wild type, cell growth assay) PMID:16199877
- rad4 (BRCT domain protein Rad4): rad4-ts (unknown, Not assayed or wild type, cell growth assay) PMID:977546
- rtt109 (histone lysine acetyltransferase Rtt109): rtt109delta (deletion, cell growth assay) PMID:17369611
- ppc1 (phosphopantothenate-cysteine ligase): ppc1-537 (amino_acid_mutation, Not assayed or wild type, cell growth assay) PMID:23091701
- mre11 (Mre11 nuclease): mre11-W248R (amino_acid_mutation, Not assayed or wild type, cell growth assay) PMID:23080121
- hht2 (histone H3 h3.2): hht2-K56R (amino_acid_mutation, Not assayed or wild type, cell growth assay) PMID:17369611
